# Epithelial cell, Mammary gland

Organism: Mus musculus
Source: CellMarker 2.0
Tissue: Mammary gland
Condition: normal

Marker genes (3):
- Ly6d (lymphocyte antigen 6 family member D): experiment (PMID 12359051)
- Trp63 (transformation related protein 63): reported as P63; experiment (PMID 29187227)
- Ighmbp2 (immunoglobulin mu DNA binding protein 2): experiment (PMID 29187227)

Cell Ontology: CL:0000066
Papers: Expression of Ly-6D on the surface of normal and neoplastic mammary epithelial cells of the mouse. Japanese journal of cancer research : Gann 2002 (PMID 12359051) | Obesity reversibly depletes the basal cell population and enhances mammary epithelial cell estrogen receptor alpha expression and progenitor activity. Breast cancer research : BCR 2017 (PMID 29187227)
